# HDL LEVELS X ALCOHOL CONSUMPTION (REG VS NON-REG DRINKERS) INTERACTION (2DF)

Organism: Homo sapiens
Source: Enrichr library GWAS Catalog 2025
Set type: genes mapped to variants associated with a trait
Resource: https://www.ebi.ac.uk/gwas

Genes (112):
- DPEP2 (dipeptidase 2)
- CTDSPL2 (CTD small phosphatase like 2)
- LACTB (lactamase beta)
- TRIB1 (tribbles pseudokinase 1)
- ZFP41 (ZFP41 zinc finger protein)
- PDE3A (phosphodiesterase 3A)
- MAFF (MAF bZIP transcription factor F)
- SEMA3C (semaphorin 3C)
- KPNB1 (karyopherin subunit beta 1)
- MARCHF8 (membrane associated ring-CH-type finger 8)
- SPATS2 (spermatogenesis associated serine rich 2)
- CPS1 (carbamoyl-phosphate synthase 1)
- LIPG (lipase G, endothelial type)
- OR4C6 (olfactory receptor family 4 subfamily C member 6)
- PGS1 (phosphatidylglycerophosphate synthase 1)
- FADS2 (fatty acid desaturase 2)
- RSPO3 (R-spondin 3)
- MYOF (myoferlin)
- PTTG1IP (PTTG1 interacting protein)
- PCCB (propionyl-CoA carboxylase subunit beta)
- LPL (lipoprotein lipase)
- DR1 (down-regulator of transcription 1)
- ZBTB42 (zinc finger and BTB domain containing 42)
- H3C1 (H3 clustered histone 1)
- LPA (lipoprotein(a))
- HERPUD1 (homocysteine inducible ER protein with ubiquitin like domain 1)
- UBE2L3 (ubiquitin conjugating enzyme E2 L3)
- RBM5 (RNA binding motif protein 5)
- SNTB1 (syntrophin beta 1)
- MLXIPL (MLX interacting protein like)
- CELSR2 (cadherin EGF LAG seven-pass G-type receptor 2)
- FTO (FTO alpha-ketoglutarate dependent dioxygenase)
- DPEP3 (dipeptidase 3)
- COBLL1 (cordon-bleu WH2 repeat protein like 1)
- SBNO1 (strawberry notch homolog 1)
- CD36 (CD36 molecule (CD36 blood group))
- CAPN3 (calpain 3)
- CDH16 (cadherin 16)
- TPM1 (tropomyosin 1)
- PEPD (peptidase D)
- FOLH1 (folate hydrolase 1)
- LIPC (lipase C, hepatic type)
- H4C1 (H4 clustered histone 1)
- PCIF1 (phosphorylated CTD interacting factor 1)
- TECTB (tectorin beta)
- TP53BP1 (tumor protein p53 binding protein 1)
- TMEM175 (transmembrane protein 175)
- PABPC4 (poly(A) binding protein cytoplasmic 4)
- SCARB1 (scavenger receptor class B member 1)
- HEYL (hes related family bHLH transcription factor with YRPW motif like)
- CMIP (c-Maf inducing protein)
- OR4A5 (olfactory receptor family 4 subfamily A member 5)
- GRB14 (growth factor receptor bound protein 14)
- DNAJC22 (DnaJ heat shock protein family (Hsp40) member C22)
- MSL2 (MSL complex subunit 2)
- ILRUN (inflammation and lipid regulator with UBA-like and NBR1-like domains)
- CCND3 (cyclin D3)
- OR5D13 (olfactory receptor family 5 subfamily D member 13)
- UBC (ubiquitin C)
- FSTL4 (follistatin like 4)
- HSPA4 (heat shock protein family A (Hsp70) member 4)
- PMAIP1 (phorbol-12-myristate-13-acetate-induced protein 1)
- DAGLB (diacylglycerol lipase beta)
- MPP3 (MAGUK p55 scaffold protein 3)
- MC4R (melanocortin 4 receptor)
- GPIHBP1 (glycosylphosphatidylinositol anchored high density lipoprotein binding protein 1)
- INHBC (inhibin subunit beta C)
- UBE3B (ubiquitin protein ligase E3B)
- LEKR1 (leucine, glutamate and lysine rich 1)
- STARD3 (StAR related lipid transfer domain containing 3)
- PLG (plasminogen)
- HAS2 (hyaluronan synthase 2)
- KLF14 (KLF transcription factor 14)
- SLC39A8 (solute carrier family 39 member 8)
- ETV5 (ETS variant transcription factor 5)
- ARID1A (AT-rich interaction domain 1A)
- CYP26A1 (cytochrome P450 family 26 subfamily A member 1)
- MTARC1 (mitochondrial amidoxime reducing component 1)
- GALNT2 (polypeptide N-acetylgalactosaminyltransferase 2)
- R3HDM2 (R3H domain containing 2)
- ABCA1 (ATP binding cassette subfamily A member 1)
- BCL3 (BCL3 transcription coactivator)
- GPAM (glycerol-3-phosphate acyltransferase, mitochondrial)
- FPR3 (formyl peptide receptor 3)
- VEGFA (vascular endothelial growth factor A)
- SH2B3 (SH2B adaptor protein 3)
- PLTP (phospholipid transfer protein)
- INSR (insulin receptor)
- AQP9 (aquaporin 9)
- MACROD1 (mono-ADP ribosylhydrolase 1)
- TRPS1 (transcriptional repressor GATA binding 1)
- MYBPC3 (myosin binding protein C3)
- DOCK7 (dedicator of cytokinesis 7)
- ZNF648 (zinc finger protein 648)
- CEACAM16 (CEA cell adhesion molecule 16, tectorial membrane component)
- TRIM2 (tripartite motif containing 2)
- HNF1A (HNF1 homeobox A)
- MMP24 (matrix metallopeptidase 24)
- PROCR (protein C receptor)
- BUD13 (BUD13 spliceosome associated protein)
- EBF1 (EBF transcription factor 1)
- LILRA3 (leukocyte immunoglobulin like receptor A3)
- CETP (cholesteryl ester transfer protein)
- CFAP97D1 (CFAP97 domain containing 1)
- ACAA2 (acetyl-CoA acyltransferase 2)
- ANGPTL4 (angiopoietin like 4)
- RAB3GAP1 (RAB3 GTPase activating protein catalytic subunit 1)
- ST3GAL4 (ST3 beta-galactoside alpha-2,3-sialyltransferase 4)
- AFF1 (ALF transcription elongation factor 1)
- SNX13 (sorting nexin 13)
- HNF4A (hepatocyte nuclear factor 4 alpha)
- TTC39B (tetratricopeptide repeat domain 39B)
